Organism: Homo sapiens
Source: Harmonizome dataset Klijn et al., Nat. Biotechnol., 2015 Cell Line Gene Expression Profiles
Set type: cell line
Association: gene-cell line associations by differential expression of gene across cell lines
Measurement: gene expression by RNA-seq

High expression (1640):
CTSS, ZNF275, LINC01128, ACSF3, MSL2, LOC285074, C6orf89, TBC1D22B, PPP2R3B, TMEM217, CCT6A2P, ESR2, ZFP1, LOC100507071, PIM1, SYCE1L, LOC441242, CMTR1, PAPOLG, TXNL4B, WDPCP, SLC4A9, WNT3, LOC100129924, PRH1,
ROCK1P1, MCL1, PUM2, RNF8, TMEM170A, NFATC3, CUX1, GAS5-AS1, PPP2R5C, SPMIP4, CFL1P1, THAP9-AS1, TFDP2, ENSA, GOLPH3L, CFDP1, TERF2IP, ZNF805, TAS2R14, LOC100506548, USP10, IQCB1, LOC100506083, SEPTIN7P2, ZC3H8,
PCBP1-AS1, PCF11, TREX2, SNORA69, RPS2, ZSCAN32, MON1B, CSNK2A2, ZNF138, TOMM20L, STX18-AS1, RPL24, ARNT, CCDC167, SCARNA9, CARMIL2, SNHG1, TNFRSF10A-DT, C16orf95, ZNF721, THAP9, ACBD6, MIR4720, KARS1, RPL32,
BLOC1S5, HESX1, CENPA, POLH, E2F6, EDEM1, FGF7P3, LOC643387, CBFB, PRUNE1, LOC374443, C1orf56, CERS2, SETDB1, IST1, LAMB2P1, CMC4, NRF1, ZNF821, ZBED3-AS1, TAS2R19, NOB1, ARL15, CMSS1, TMEM38A,
PARP11, OIP5-AS1, THAP5, MTHFD1L, TMEM81, SEPTIN7, LOC283693, ZNF84, SNORA71A, GABARAPL2, WDR43, MRPL2, SLC16A1-AS1, TAS2R5, ALDH5A1, KLRA1P, LOC401127, MTMR1, LOC100505942, SNORA50A, STARD7-AS1, RBM15, DHODH, KLHL36, SMARCB1,
TOMM70, RAB3GAP1, AMZ2P1, PARP16, CLMB, TGDS, PRO0611, SRP54-AS1, THAP11, THAP2, GAS5, SAXO4, RUMY4, PRKAR2B, MAP1LC3B, SCARNA27, FAM24B-CUZD1, MTCP1, PCGF5, SGPP1, NODAL, TAS2R68P, POLR2D, TERF2, CRNDE,
LOC100293704, LOC100287497, SNORA56, GPN1, EPM2A, DDX11-AS1, CDKL3, USP3-AS1, CCT4, LINC00663, EOLA2, TBC1D1, WDR41, DRAM2, ATG3, H1-4, RPS27, SPDYA, PI4K2B, FBXO31, FNDC8, SERP1, ZNF273, RUMY2, RANGRF,
BORCS5, CNOT6L, SETD6, APRG1, MTCH1, NFATC1, ISY1, LOC100506922, SNORA23, CHMP7, TATDN3, SMG1P7, PPP2R3C, ZNF92, ATF1, NOA1, CLEC4A, ANKRD13C-DT, ZNF26, RPIA, VAMP4, MAGOHB, ADORA2A-AS1, DCAF12, CDC42SE1,
NPAT, TAFAZZIN, ISY1-RAB43, C15orf61, GUCA1B, TFAP4, PRDM15, RHBDD1, BFSP2, VAMP7, R3HDM4, ZNF846, NPRL3, RASAL1, RALGPS2, PMS2P4, STKLD1, RMND5A, THAP12, SLC25A35, PLA2G15, MIR621, LOC100506551, LOC100130428, DUSP11,
LCK, CFAP68, LOC100505716, TMEM39A, RAPGEF1, FBXO15, ZNF718, TCF3, SIRT1, SNORD21, MRPL48, LOC143188, TTLL13, NADK, MIR1244-1, RPL3, RSL24D1, BRI3BP, SLC25A27, CNEP1R1, SNORA5A, MIR1244-2, GUSBP2, DNAJC27, RPL32P3,
PLCG2, ZCRB1, RPL5, NUDT21, WWOX, SNORD51, PELI1, ZNF639, MAPKAPK5-AS1, TMEM243, TAPT1, CIMIP7, FP6628, TMEM225B, PUSL1, WDR38, CCDC162P, ZCCHC7, RUMY1, TMEM268, ZNF277, CXCR5, TIMM23B, ZBTB24, SNORA10,
FAM120A2P, VBP1, PRDM10, SNORD42A, UBE2I, PSMD7, RRM2, WEE1, HDIP1, MIR3654, CDT1, PPP1R2B, PMPCB, ZNF23, PUS10, TRMT61B, ZC3H6, CYP2R1, LOC100507250, HSP90AB3P, PALS2, CYFIP2, CLEC2D, VHL, RBM38,
SLC7A6OS, PITHD1, LRRC39, NBPF11, LRIF1, LOC100291105, ETS1, EIF3F, ZNF101, DNAH11, C3orf52, FAF1, MDM4, CAMLG, ECI1, NUDT7, DCK, RFC4, HECA, SKOR1, DKC1, DCAF17, MKRN2, FMR1-AS1, THUMPD3,
MTHFSD, PROX2, RPS8, LOC100507634, GTPBP6, H2AC12, IKZF5, HNRNPA1L2, ZNF263, SEC22A, PDCD4-AS1, ZNF184, KLHL24, MEX3C, KTN1-AS1, CD81, KPNA1, PMS2P5, TIFA, DCP1A, FOXO1, MEF2B, MAP1LC3B2, ZNF680, NACA2,
ABCA11P, BORCS8-MEF2B, TIMM9, ZNF137P, EIF1B, ZNF766, LINC-PINT, GINS2, KASH5, SLC38A1, SORL1, SNHG17, BICRAL, SF3B6, ARHGAP19, POLR2M, SNORA64, RAD17, BTNL9, SNORA5B, THSD1P1, TCEA1, TBL1XR1, RPS3, LOC100506679,
PLEKHG1, SNORA14B, SUPT3H, DDX19B, VAMP1, GPLD1, BANP, ANAPC16, LOC100506753, MYH11, EPB41L4A-AS1, PLEKHA8, LIG4, CNOT8, SNORA84, ASMTL-AS1, EML6, EIF3L, CELA2B, PIPSL, SNORD98, AEBP2, SERINC4, POGLUT1, MYNN,
DHRSX, WHAMMP1, RAB33B, RELB, FAM133B, FDXACB1, LNP1, TPT1-AS1, CCT6B, CTU2, ASIP, HCG27, CMTM1, RFC3, PRRC1, ACP4, GCSAM, LOC648771, H2BC15, RFXAP, CAMK2D, FAM76A, BLOC1S6, RPL13, BGLAP,
USP13, FDX1, ASPRV1, LINC02693, SNHG15, ARIH2OS, APLF, IQCH-AS1, NRN1L, EMC8, HAUS7, CEP83, LINC00662, TAS2R20, SMIM20, ASPHD2, SLC25A33, LIMD2, TYW1, USP34, MTHFR, RPL35A, GHRLOS, TLK1, CWC27,
ZNF550, UBIAD1, PGM5P2, LINC00938, EBLN3P, BCL7A, AFTPH, GTF2IRD2P1, ZFP69B, BACH2, DNAI7, POT1, DUS4L, PIK3CA, RPL22, SNORD88C, ZNF543, PCNP, SHMT2, DDX18, BTF3, CEPT1, H2AC17, SCARNA17, BBC3,
OARD1, ZBTB11, CCT6A3P, CBLL1, PABPC3, ABI1, ZC3H12B, SNORD81, TIPRL, MIR186, LOC100507670, CTRL, NKAPD1, MRPS10, LOC493754, PKD1L3, ZNF107, PMS2P3, ZNF383, COPS2, ZNF581, A1BG, RPS7, CDCA7L, LIN54,
INSR, TMEM11, LINC00852, NCK1, LOC100506023, C17orf75, EEF1AKMT2, LOC100128416, SNORD94, MIR943, APRT, PMS2P2, TOB1-AS1, AIRIM, RMP64, CCDC69, SLC4A1AP, H4C3, SINHCAF, SNORD15A, EDC4, MAK, PMS2P1, MCMDC2, PSMD6-AS2,
REL, FAHD2B, COX4I1, CATSPERH, STIM2, SLC39A9, RMI2, DEMA1, EOLA1, ACAP2, PDPR, KIAA0040, DPH5, ARHGAP11B, PVRIG, LOC100133091, SENP5, NAP1L1, METTL15, QSOX2, BNIPL, FAM229B, CRBN, GAB1, ST6GAL1,
ASTE1, SNHG32, TRAPPC2, LOC256880, ZXDA, CAD, OAZ3, ZNF439, RBM27, RIMS3, SENP2, MTRFR, MTM1, SNX31, PPM1K, ADORA2A, TAF1D, ZBTB48, BRD7, ALG10, DDX10, SPDYE3, TMEM18, SPACDR, MGC16142,
SDR39U1, SNORA59A, CDV3, DDIAS, SNORD68, OSTC, C12orf60, RPS18, TMEM68, AKAP17A, PPIL3, MTRF1L, MIR3651, EXOSC1, MT-TW, SNORA31, ABRAXAS1, FAIM, CCNB1IP1, ELP3, FANCD2OS, DRC2, MIR3658, MTF2, RPL7L1,
FBXO11, LOC390937, TAF8, TZMP1, PPP2R1B, MIR600, EIF2D, MIR1279, HSD17B6, RNF138P1, VMA21, NPIPB5, GCSH, CFAP73, RSBN1, TMEM131L, GNA13, SMNDC1, ZNF726, LZIC, FBXW8, ZNF614, SNORA5C, CCDC191, MED20,
ZNF571, CD22, DLEU1, H2AC15, USP3, AP1AR, UPF3A, PPP1R2, RAPGEF5, YBEY, C11orf65, SNORA41, SLC6A16, COMMD2, KCND1, NSUN5P2, RNU2-2, RNU2-1, AURKC, PAK2, RFWD3, NIP7, MIR3198-2, LRRC23, DNASE1,
FLJ41757, ATP6V1E2, LINC00115, KMT5A, FAM186B, MZT2A, USP22, PAAF1, FBXO33, MTHFD2, DENR, PLCXD1, SNORA7A, SPRING1, TRAF3IP2-AS1, RNF169, S1PR2, ZNF296, SCARNA15, CASD1, RNF122, LOC727896, DICER1-AS1, ATMIN, POPDC2,
AANAT, MAP2K5, ADM2, TRA2B, CCDC117, SCARNA16, GCNA, ALX3, KCTD6, MIR4707, BLMH, LOC401010, ZNF136, CENPH, RNF144B, NUP54, TENT2, LOC100507217, TSEN15, DBF4, ZNF10, SMC6, YAF2, CNBP, NOPCHAP1,
ELP4, GOSR1, C1orf50, LOC100128164, ZNF14, SENP7, ING3, UBL4A, GHRL, PMAIP1, MCEE, PPP1CB, SMDT1, SNORD46, PPP2R5D, CCDC93, REM2, MED28, CD79A, AMZ2, SNAI3, ZNF317, TUBE1, ZHX2, CKS1B,
UCN, HSP90B3P, LOC341056, FAM76B, PPP3R1, NARS2, DPY19L1P1, BCL6, SH2B2, NEIL1, GABPB2, NSMCE3, LOC642236, KLHDC4, LOC100507291, PABPC1, GMPS, LRIG2, ZNF253, ZNF420, USP49, CTPS2, ACBD7, SOCS1, CNOT1,
LTB, CDC5L, CRYGS, RP9, ZSCAN16-AS1, CREBRF, TRIM69, LETMD1, RTRAF, KICS2, MBD4, PRR29, CCNI, MIR4641, GPT2, LINC00847, SNORD63, ZNF527, APOBEC2, FLJ13224, UBA5, RWDD1, AMN, SOS2, SLC35B4,
ZCCHC10, CD72, TADA1, EEFSEC, LOC100507577, PPP3CC, NSUN5, SLC25A38, HBEGF, LOC645405, MID1IP1, LOC100506486, EIF3E, ZNF678, PRDM2, YARS1, RAB28, ATM, SNORD15B, MIR423, SUPT7L, SLC25A36, NPPA-AS1, RWDD3, DNAAF1,
SIAH1, PHB2, NUFIP1, HCLS1, DR1, DOK3, RPS3A, MT-TG, RFX5, YEATS4, GNMT, EXOSC5, OVOL3, UBE3A, NUTM2A-AS1, LOC100652897, RPGRIP1, YPEL1, LEAP2, RPL4, RIOX2, FOXD2-AS1, LIAS, WDCP, RPL23AP53,
SHOC2, LOC100507258, ABHD10, GMCL1, CORT, NMD3, EEF1E1-BLOC1S5, SNORA62, RCBTB1, UBE2E2, POLD3, PURA, HMCES, NRSN2-AS1, ZBTB49, ZNF567, LOC389906, EEF1B2, QTMAN, PHKG1, TRNT1, SNORD4A, G2E3, SLC25A6, SLX4IP,
OVGP1, SENP1, SNORD14B, RBM26-AS1, MIR1204, DGKD, B3GNT2, KLHL15, MIR4315-1, NDUFA6-DT, SNHG7, PRR4, SYNE3, ZBTB21, MEGF11, SHLD1, CUTALP, RNASEH2B, GINS3, ABHD1, CEP97, CEP68, DNAJB13, ZBTB44, GRK2,
LINC00999, SEC13, GTF2E2, CDCA8, R3HCC1L, FBXO48, CFAP20, SNORA72, CCDC171, ZBTB14, ARIH2, E2F5, AARS1, PMS2P9, DNAJB14, SCARNA10, ZNF674, MIR1248, MFNG, RIC1, MRPL9, NSUN6, NOP53, XRRA1, NAE1,
ZNF227, LOC100506476, SCIMP, HVCN1, PLCL2, ASB13, ZXDB, RAD51AP1, RPS6, ZNF17, DENND6A, TMA16, SLC23A1, CDCA7, ASMTL, RFX3, PPP4R3A, RPL27A, STS, WDR76, SYVN1, GTPBP10, SNORA8, CTCF, NSG1,
OTX1, RNY5, SLC12A2-DT, POLR1F, TRAF5, SP3, FOXN2, ULBP1, AOX2P, LOC100130950, LINC00933, GPR19, LOC100289561, CRLF3, CTDSPL2, BBS4, NDUFAF4, CCNG1, WRN, N4BP2L2-IT2, RNFT2, DCP2, KRABD4, RNF138, TAPT1-AS1,
OSBPL11, SNORD42B, SLC4A5, ZNF213, MND1, ACTR2, SNORD62B, ABHD18, LOH12CR2, NACA4P, MLH1, C4orf36, LRIG1, MPHOSPH6, LOC400099, TATDN2, NAPSA, NAF1, SCAI, LOC100508329, ARL13A, SPCS2P4, RPL23P8, BNIP2, LOC100134091,
DNAJC19, ZNF182, MIR1254-1, LINC00471, AARSD1, GFOD1, BCL2L11, VPS4A, FTH1P3, BYSL, SNORA27, ZBED8L, NLRC3, EIF2A, HINT3, MRAP, SNORA66, KIAA1328, KHNYN, LOC644762, RPUSD3, LOC100507501, C22orf39, EFCAB10, WEE2-AS1,
SNX15, SERPINE3, TTC32, HELQ, SRPRB, NLRC4, QARS, HAX1, CZIB, UBXN1, C14orf93, DDX19A, DTX2P1-UPK3BP1-PMS2P11, ZNHIT3, LINC01126, ARL8B, ZFAS1, SNORA63, ZBED3, LOC100289098, SNORD103B, H2AC11, FBXO45, DORIP1, PPTC7,
ARSG, SIMC1, UTP4, OXNAD1, LOC100507557, DYM, FCHSD2, CAMKMT, MIR922, NKPD1, RAD52, CENPL, DENND11, DRD4, DARS1, EIF2AK3, CGGBP1, ALKBH3, ZNF33A, STRBP, MUSTN1, CATSPER2P1, BET1, TMEM182, SLC25A53,
NUS1, KLC4, SNHG6, ALG9, VWA8, PAN3, SCARNA2, FAM228B, GTF3C2-AS1, STX5, LIPT2, FLJ38717, RAB30, LOC100093631, NOL9, CCDC174, EIF1, FRS3, LSM11, LYAR, GLO1, SNORA81, CCNDBP1, TMEM183BP, SYF2,
RNF7, CDIP1, FCMR, SLC25A40, GGA2, LOC100287896, LOC100130856, SNORA51, TNFRSF13C, SLC9B2, LOC728752, PP2D1, SNORD18A, MIR4751, MED26, U2AF1L4, RNF185, HERPUD1, RPL10, ARL2BP, MIR616, IGIP, RRM2B, RNF168, BNIP1,
BUD31, ZBED1, ATP23, SETDB2, MLYCD, MYBPC3, RSBN1L, HBS1L, HIGD1B, POLR3K, CD83, NEU3, ZSWIM3, FAM167A, LOC100289495, PIH1D2, SLC7A5P1, ARL14EP, LRRC58, NPIPB4, SNORD19B, MEIG1, KLHL10, TRAPPC2B, POLR1HASP,
ZXDC, KPNA5, POGZ, NACA, DRC10, ANAPC10, COG6, UQCRHL, LINC01134, LOC644794, CRAMP1, GEMIN2P2, HSPBAP1, MAN1A1, DGUOK, PARG, CEP83-DT, RPL10A, SDE2, TOP2B, ARHGAP19-SLIT1, NBPF12, SLIRP-OT1, NOL7, GEMIN2,
RPL19P12, SETD5, TTI2, RAB41, SIGLEC10, PUS7L, TCAP, RAD21-AS1, NPIPA1, PSPH, H2AC7, LOC100505771, SRRD, BRK1, ZNF430, MIR3620, TMEM86B, PITPNM2, RSPH9, UBXN11, MGC27345, SPCS3, CLGN, TTC9C, PPM1A,
ZNF749, CENPC, RBM48, PIK3IP1, CATSPERD, KIF2A, FBXL14, RPS15AP10, UQCC6, AKAP8L, UBXN7, WDR59, KLHL28, DCAF13P3, SLC15A4, NFYB, TAF3, FGFR1OP2, FAM86JP, NUF2, KRABD5, SEPHS1, MIR106B, MRPL3, ZNF561-AS1,
MASP2, ZNF670, MMP11, TLR9, LUZP6, CEP57, TTC41P, PDIK1L, MRPL47, MTPN, P2RX5, ZFAND1, LOC400927, C1orf220, KLHDC3, DCUN1D2, LOC100130357, MSS51, PDE6D, DNAJC12, MED23, OPA1, RNU7-1, SEC61G, TNFAIP8,
TRIB3, METTL21A, DEPDC5, SMA4, MBTD1, ZNF816, PPAT, UVRAG, PALD1, LOC100507599, ZNF566, EEF2, SBDSP1, C8orf33, RIOK2, LOC554249, PHC3, IRAK4, PHGDH, LOC401052, POGK, GNG7, GNAZ, SBF2-AS1, POU2F2,
CEP44, HCST, SNORD102, NEK8, SNORA18, SLC43A1, MIR641, PSPN, LOC642361, SMAD4, RPLP2, MTND2P28, RPS17, RAET1K, LOC100505932, IGBP1, PLEKHF2, PUS3, CREB1, GTF2H2C, ZNF800, RGS16, DDX6, ZFP90, SNORA29,
ELP2, CCNF, SCARNA13, LAPTM5, ZC3H7A, NHLH1, BBIP1, MCCD1, GTF2E1, SEC14L1P1, RPS6KB1, COP1, RPL35, GOLT1B, SELENOF, SRM, UIMC1, DUSP28, FKBP5, ZCCHC8, SNORD19, EFCAB11, RASA2, TIGD7, SMG1P1,
SDHAF3, VAC14-AS1, SIK2, EIF3D, CRADD, CD27, MIR600HG, HLA-DOB, GNB1, FLJ37201, CCDC62, GUSBP4, CD27-AS1, EVL, MIR4741, MAD2L2, DNAJC2, AMHR2, NELFA, USPL1, ATAD2B, AGBL3, FRG1BP, RNASEH1-DT, ZFAT-AS1,
E2F4, ZNF547, C1orf162, TFEB, LGALSL, LOC729162, RSL1D1, GPBP1, SEMA4A, SMG1P3, PHC1, ZNF529, UBE2R2, LOC100132352, LOC440028, TCEANC, RC3H1, MRPL42, MIER3, ASNS, RIMKLB, PEX39, UBOX5-AS1, RASGRP1, MIR4680,
TBC1D5, BRPF1, MCM2, ZNF845, SRP72, SNRPA1, CEP20, NRL, KBTBD8, WBP11P1, SMG1P2, RPL11, IDH3G, CHCHD3, ARIH1, SEC62, PRPF39, SLFNL1-AS1, TCP10L, SEC24B-AS1, KHDRBS1, HACL1, SCOC-AS1, MIR4700, ABCA15P,
RNA28S5, LOC100506746, SAMD13, LOC100505870, ATP6V0A2, ZNF708, ZNF407-AS1, ZNF174, ATF7IP, ARID2, YY1, WRAP73, MIR630, LDHB, NPIPB11, PRH1-PRR4, RFX7, LRRC70, LOC283922, ELL3, WDR36, BRAF, TLE6, TSSK4, POLR3C,
KDM7A, USP30-AS1, EIF3J-DT, CCDC73, BCO2, DLAT, FLJ44635, HERC2P9, RSF1, ACP1, SDHAP1, SPCS2, RPS28, H3C4, CEP57L1, DYRK4, RRP8, SLX1A, ZNF525, SNORD14A, ZRANB1, DNAJA3, SMG1P5, TXNL1, COA8,
ZDHHC4, TFIP11, CPNE5, MIR1227, LOC100287015, SCAF11, SYCE2, CKLF, SNORA40, SPATA24, NBAS, CEP120, DNAJB9, MRPS18C, FAM107B, OSCAR, NSUN5P1, ZNF487, LOC100506844, BMS1P20, GARS1, PLCD4, MED12L, INHBE, ABHD17B,
EXOG, CDADC1, SERINC5, DDX39A, RAB3IP, ORC6, ALKBH8, LSMEM1, ZNF254, VCPKMT, TYW1B, MIS18A, KDM4A-AS1, SLC25A26, SNORD69, PMS2, ZNF417, STAG3, ZNF876P, ZNF652, OPRL1, MTMR14, FARSB, POLR1E, ORAI2,
EFCAB5, USP7, H2AC13, ATF5, CHAMP1, QTRT2, ZEB1-AS1, SSU72, TMEM185A, CRYBB2P1, MRPS18A, STK17B, SEPTIN1, HSCB, ZNF519, SNHG12, DNAJC17, PARGP1, SLC25A41, ZNF585B, RAB40B, ACYP2, DYNLT2B, DNAJC8, ARHGEF18,
TBR1, LAGE3, LINC03124, LOC645513, FLJ21408, NLGN3, ARHGEF7, UQCRBP1, TENT4B, LYSMD3, RTBDN, RNF187, JADE1, LRRC57, LRRC37A2, CD37, USP50, ZNF333, SESN2, BCAS4, ZNF91, POMZP3, GRB2, HPS4, CHIC2,
CLCN6, CSNK2B, FCHO1, MRPS34, LOC100506354, RPL21, MED30, TCERG1, PAQR3, XXYLT1, NT5C1B-RDH14, LSM12, ZKSCAN5, CHCHD2, METTL2B, SERPINB9, HADHA, ZNF460, DIRAS1, NUBP2, DERL3, LINC00957, SNORA53, HADH, PTPRCAP,
CARF, FAM227B, NSUN3, TNPO3, SMC3, SERHL2, FAU, BRCC3, PNRC2, RBM17, CBLB, NATD1, ST13, MYO1H, LIPE, RUNX2, FCF1, EIF4H, ATAD1, E2F2, PTCD1, GLCCI1, KDM4B, SWAP70, LRRC28,
SNORA71B, CBLN3, LOC399815, HNRNPA1P10, CLNS1A, OLMALINC, C16orf86, ECE2, PPM1G, RBAKDN, C1D, SSBP2, MIR939, ICAM3, MRPL30, RPL39, AIMP1, ADM5, UNC5CL, WDR89, RRP1B, SCML2, CHADL, ARHGEF6, ZNF319,
ZBED4, HMGB1, SLA2, LRRC40, POU2F1, ACBD3, INTS6-AS1, MFHAS1, H3C2, PIP5KL1, LOC100134822, RAB10, POLR3D, ZRANB3, KCNN3, ZCCHC4, KDM8, THYN1, HACE1, INTS4, N4BP3, CKLF-CMTM1, FBXO43, YWHAEP1, ALKBH2,
CCDC127, HSF2, DIPK1A, CEP104, INE1, UBXN2A, CLK4, SERPINI1, MT-TR, TBX21, ME2, NDUFB5, ZNF322, DNAH3, GTF3A

Gene list: U-698-M
disease: lymphoma, B cell (Cell Line Ontology, CLO_0009462)
